GO term: vagina development
Species: Gallus gallus
Database: Gene Ontology annotations
Description: The reproductive developmental process whose specific outcome is the progression of the vagina over time, from its formation to the mature structure.
Identifier: GO:0060068
Parent terms: is a female genitalia development
Aspect: biological process
Evidence codes: IEA electronic annotation

Genes annotated directly (2):
- LHX1 (LIM homeobox 1): involved in, IEA
- LRP2 (LDL receptor related protein 2): involved in, IEA
